Organism: Danio rerio
Source: FishEnrichr library GO Biological Process 2018
Set type: genes annotated to a Gene Ontology biological process

Genes (48):
- copa (coat protein complex I subunit alpha)
- copb1 (coat protein complex I subunit beta 1)
- copb2 (coat protein complex I subunit beta 2)
- cxcr4a (C-X-C motif chemokine receptor 4a)
- dharma (dharma)
- dlc (deltaC)
- dld (deltaD)
- dmd (dystrophin)
- dnm2a (dynamin 2a)
- dtwd2 (DTW motif tRNA-uridine aminocarboxypropyltransferase 2)
- epha4a (eph receptor A4a)
- fbxl18 (F-box and leucine rich repeat protein 18)
- fgf8a (fibroblast growth factor 8a)
- hjv (hemojuvelin BMP co-receptor)
- inpp5ka (inositol polyphosphate-5-phosphatase Ka)
- inpp5kb (inositol polyphosphate-5-phosphatase Kb)
- lama1 (laminin subunit alpha 1)
- lamb1a (laminin subunit beta 1a)
- lamb2 (laminin subunit beta 2)
- lamc1 (laminin subunit gamma 1)
- loxl3a (lysyl oxidase like 3a)
- loxl3b (lysyl oxidase like 3b)
- meox1 (mesenchyme homeobox 1)
- meox2a (mesenchyme homeobox 2a)
- meox2b (mesenchyme homeobox 2b)
- nono (non-POU domain containing, octamer-binding)
- notch3 (notch receptor 3)
- noto (notochord homeobox)
- psd2 (pleckstrin and Sec7 domain containing 2)
- psen1 (presenilin 1)
- psen2 (presenilin 2)
- rgs3a (regulator of G protein signaling 3a)
- rtn4a (reticulon 4a)
- slc7a6os (solute carrier family 7 member 6 opposite strand)
- smarcd1 (SWI/SNF related BAF chromatin remodeling complex subunit D1)
- smo (smoothened, frizzled class receptor)
- snu13b (SNU13 homolog, small nuclear ribonucleoprotein b (U4/U6.U5))
- tbx16 (T-box transcription factor 16)
- tbx16l (T-box transcription factor 16, like)
- tbx6 (T-box transcription factor 6)
- tbxta (T-box transcription factor Ta)
- tdgf1 (teratocarcinoma-derived growth factor 1)
- tgfb2 (transforming growth factor, beta 2)
- tgfbr3 (transforming growth factor, beta receptor III)
- thbs3a (thrombospondin 3a)
- tle3a (TLE family member 3, transcriptional corepressor a)
- tnpo1 (transportin 1)
- wnt5b (wingless-type MMTV integration site family, member 5b)

Gene set: somite development (GO:0061053)
